Organism: Homo sapiens
Source: Probes & Drugs

Targets (10):
- ADORA3 (adenosine A3 receptor): biochemical pActivity 5.66
- ADRA1A (adrenoceptor alpha 1A): cellular pActivity 4.88
- AR (androgen receptor): biochemical pActivity 5.25
- CHRM1 (cholinergic receptor muscarinic 1): cellular pActivity 5.17
- ESR1 (estrogen receptor 1): biochemical pActivity 4.65
- HTR1A (5-hydroxytryptamine receptor 1A): biochemical pActivity 5.21
- KCNH2 (potassium voltage-gated channel subfamily H member 2): biochemical pActivity 4.58
- PGR (progesterone receptor): biochemical pActivity 5.53
- PTGS1 (prostaglandin-endoperoxide synthase 1): biochemical pActivity 5.23
- TBXA2R (thromboxane A2 receptor): cellular pActivity 4.8

Compound: ROMURTIDE
